muscle cell development (GO:0055001)
Danio rerio, FishEnrichr library GO Biological Process 2018

Set type: genes annotated to a Gene Ontology biological process

Genes (29):
- akap12b (A-kinase anchoring protein 12b)
- apc (APC regulator of WNT signaling pathway)
- axin1 (axin 1)
- capzb (capping actin protein of muscle Z-line subunit beta)
- cavin4b (caveolae associated protein 4b)
- cxcl12a (C-X-C motif chemokine ligand 12a)
- cxcr4a (C-X-C motif chemokine receptor 4a)
- dag1 (dystroglycan 1)
- dmd (dystrophin)
- drc4 (dynein regulatory complex subunit 4)
- dysf (dysferlin, limb girdle muscular dystrophy 2B (autosomal recessive))
- foxf2b (forkhead box F2b)
- gli2a (GLI family zinc finger 2a)
- gpc4 (glypican 4)
- grk3 (G protein-coupled receptor kinase 3)
- ihhb (Indian hedgehog signaling molecule b)
- lbx2 (ladybird homeobox 2)
- meox1 (mesenchyme homeobox 1)
- myf5 (myogenic factor 5)
- myh7ba (myosin, heavy chain 7B, cardiac muscle, beta a)
- myod1 (myogenic differentiation 1)
- obscnb (obscurin, cytoskeletal calmodulin and titin-interacting RhoGEF b)
- shha (sonic hedgehog signaling molecule a)
- shhb (sonic hedgehog signaling molecule b)
- smo (smoothened, frizzled class receptor)
- stac3 (SH3 and cysteine rich domain 3)
- tcap (titin-cap (telethonin))
- tcf3a (transcription factor 3a)
- vangl2 (VANGL planar cell polarity protein 2)
